Organism: Caenorhabditis elegans
Source: WormEnrichr library GO Molecular Function AutoRIF Predicted zscore
Set type: genes predicted for the term from their co-expression with genes already linked to it

Genes (200):
aagr-4, acn-1, acs-10, acs-20, agxt-1, B0207.7, B0273.1, B0393.4, B0393.5, BE10.1, blmp-1, bre-1, C01B10.11, C01F1.5, C05C8.7, C09F9.2, C14A4.13, C14A4.8, C14B9.2, C14H10.3, C18E9.8, C26B9.3, C31H1.1, C32D5.12, C33F10.12,
C33F10.8, C34C12.6, C34D4.2, C34F11.5, C35A5.4, C36H8.1, C46H11.6, C49C3.2, C49C8.1, C52G5.2, calu-1, cdh-5, clec-123, clec-180, col-76, cor-1, crt-1, cuti-1, cyp-42A1, dbd-18, dbd-2, decr-1.2, decr-1.3, dex-1, dhhc-12,
dpy-11, dpy-18, dpy-2, dpy-3, dpy-7, F01D5.6, F01G10.5, F07D3.3, F07F6.1, F10G8.8, F15B9.8, F20G2.3, F21E9.2, F23H12.5, F26A3.5, F27E5.3, F30H5.3, F32B5.1, F36A2.14, F37A8.1, F40G12.10, F41G3.3, F44E2.4, F44G3.7, F46G11.2,
F47G6.3, F49E10.2, F54H12.8, F56D2.3, F56D5.2, F58D2.2, fasn-1, fcmt-1, fdgt-1, fkb-3, fkb-5, frk-1, gldi-9, glf-1, gly-8, grd-1, grh-1, gtnt-16, H03E18.1, H20J04.1, H42K12.3, hlb-1, hsp-3, hum-4, hum-6,
igcm-1, K01A2.5, K02G10.5, K03B8.6, K08B12.1, K10D3.4, K11C4.1, kel-10, kin-24, let-268, let-4, lgx-1, lipl-6, lon-8, lpr-3, lpr-5, M176.9, mboa-1, mig-6, mlt-10, mlt-8, mlt-9, mltn-3, mua-3, nhx-9,
nid-1, noah-1, noah-2, oac-46, pan-1, pat-2, pat-4, pei-1, pfk-1.2, prmn-1, ptc-3, ptr-1, ptr-15, ptr-18, ptr-19, ptr-4, R03E9.2, R03H10.2, R08C7.5, R11E3.1, R148.7, rml-4, rml-5, rnh-1.1, samt-1,
spe-18, sst-20, subs-4, sups-1, swip-10, sym-1, T01B6.1, T03D8.6, T03G6.1, T04B8.5, T05F1.8, T19B10.2, T19B10.5, T25B9.6, T27A10.6, T27A3.5, tag-191, tag-297, tns-1, tsp-14, ttbk-4, ttbk-8.1, txdc-12.1, unc-112, unc-52,
W01C8.5, W06F12.3, W10C8.5, wago-10, wdr-62, wrt-1, wrt-10, Y102A11A.5, Y116A8C.24, Y38F1A.1, Y38H8A.1, Y43F4A.1, Y46G5A.22, Y46G5A.29, Y48B6A.5, Y65B4BL.1, Y71G12B.17, Y71G12B.25, Y73E7A.8, ZC123.1, ZC247.2, ZC513.3, ZC581.7, ZK154.1, ZK418.2

Set: procollagen-proline 4-dioxygenase activity (GO:0004656)
